GO term: uroporphyrinogen III biosynthetic process
Species: Gallus gallus
Database: Gene Ontology annotations
Description: The chemical reactions and pathways resulting in the formation of uroporphyrinogen III.
Identifier: GO:0006780
Synonyms: uroporphyrinogen III anabolism; uroporphyrinogen III biosynthesis; uroporphyrinogen III formation; uroporphyrinogen III synthesis
Parent terms: is a porphyrin-containing compound biosynthetic process; is a carboxylic acid biosynthetic process; is a uroporphyrinogen III metabolic process
Aspect: biological process
Evidence codes: IBA biological aspect of ancestor; IEA electronic annotation

Genes annotated directly (1):
- UROS (uroporphyrinogen III synthase): involved in, IBA; IEA
